Set: Azoospermia
Species: Homo sapiens
Database: Harmonizome dataset DisGeNET Gene-Disease Associations
Description: A condition of suboptimal concentration of SPERMATOZOA in the ejaculated SEMEN to ensure successful FERTILIZATION of an OVUM. In humans, oligospermia is defined as a sperm count below 20 million per milliliter semen. (Experimental Factor Ontology, EFO_0000279)
Link: https://www.disgenet.org/browser/0/1/0/C0004509
Set type: disease
Association: gene-disease associations curated from genetic association studies
Measurement: genetic association by data aggregation from genome-wide association and other genetic association studies

Genes (241):
XIAP, FKBP4, WLS, TSPYL1, SBF1, DNAH9, CDY2A, FKBP6, VAMP7, STS, FSHB, SPMIP7, ANOS1, NR3C1, SNRNP70, FANCF, PANK2, XRCC2, FANCE, HJV, HORMAD1, PLCH2, TFRC, CD24, KITLG,
FAS, MAPK3, SLC29A3, BOLL, RFWD3, TEX15, ZFPM2, LIPE, HSFY1, MTHFR, SPATA17, TLR2, SOX9, NNT, ART3, OAT, STEAP3, GCG, CD47, RBM5, WT1, GSTM1, MSMB, SPINK2, TUSC1,
FANCL, CDK2, PSMC3IP, NR5A1, SOX5, REC8, DNMT3L, DAZ2, GTF2A1L, SCP2, SLX4, HSPA2, RAD51, UBE2B, FANCI, H3-4, DAZ1, MSH3, ZMYND15, ESR1, GOPC, SRY, PCNA, KIT, DPP6,
ESX1, LEP, THRB, MAGEB4, FANCC, SYCP3, PRM1, MAP3K1, FSHR, SRD5A2, TXNDC8, HSFY2, PRM2, CEP19, PALB2, FANCB, MLH3, SIN3A, DMPK, LMTK2, DAZ3, DDX25, FANCD2, WIPF3, H2BW1,
ADAMTS1, TNP1, FANCA, TDRD7, USP2, MAD2L2, HSF2, KDM5D, GSTT1, PLK4, NR0B1, PKD1, CATSPER2, CDY1, NOS3, DDX3Y, CFTR, BSCL2, FANCM, CASP3, TEX101, RAD51C, BRD2, ABCB1, NLRP14,
CACNA2D1, STAR, STRA8, RAD21L1, XRCC1, BRCA1, PARP2, LHCGR, DNAH1, TDRD9, UBR2, ADGRG2, LRWD1, CD44, AMH, BCL10, ANK1, SPO11, NPHS2, ALPI, PGD, TEX14, STRC, MSH5, TEX11,
GSTP1, TSPY1, RBMY1D, PYGO2, HFE, ERCC1, MC2R, CAT, MLH1, ALPP, TLR3, BPY2C, RAP1A, TBC1D9, MRAP, BRCA2, PRY2, XPC, HOXA10, ERCC2, TAF4B, ABCC1, FASLG, TXNRD2, SPATA25,
MEI1, WWOX, TNP2, PIWIL4, FUT1, MICA, FGFR3, MTR, RPS4Y2, IAPP, STK11, SEPTIN12, SLC9A3, YBX2, PIWIL1, DMRT1, CCNA1, SETX, KLK1, PRDM9, RBMY1A1, HPGDS, WASL, MSC, NANOS1,
SEMA3A, KATNAL1, PROM1, AR, MCM8, OCRL, ERCC4, VCY, PGK2, BRIP1, UBE2T, DAZL, DMRT3, MARCKSL1, MTRR, TXNDC2, MAGT1, BPY2, GJA1, PRY, HMOX1, DNMT1, GATA4, EIF1AY, USP26,
KISS1R, ADAMTS5, MEIOB, GGCT, ALB, CYP3A4, BPY2B, SOHLH1, BLM, FANCG, ANO1, BMP2, USP9Y, PMS2, SERPINA5, BCL2
